Relations of Homo sapiens AGXT in curated interaction databases, through Pathway Commons

AGXT interacts with ACAT1 (BioGRID) [PMID 21988832]; ACTMAP (IntAct/BioGRID) [PMID 32296183]; ATXN1L (IntAct/BioGRID) [PMID 32296183]; BATF3 (IntAct/BioGRID) [PMID 32296183]; BMI1 (BioGRID) [PMID 19451220]; CFAP68 (IntAct/BioGRID) [PMID 32296183]; CHIC2 (IntAct/BioGRID) [PMID 32296183]; CYSRT1 (IntAct/BioGRID) [PMID 32296183]; EFS (IntAct/BioGRID) [PMID 32296183]; FAM168B (IntAct/BioGRID) [PMID 32296183]; FHL5 (IntAct/BioGRID) [PMID 32296183]; FNTB (IntAct/BioGRID) [PMID 32296183]; FOSB (IntAct/BioGRID) [PMID 32296183]; GLP1R (BioGRID) [PMID 28597972]; HAP1 (BIND) [PMID 15383276]; HOXA1 (IntAct/BioGRID) [PMID 32296183]; KRT31 (IntAct/BioGRID) [PMID 32296183]; KRT34 (IntAct/BioGRID) [PMID 32296183]; KRT37 (IntAct/BioGRID) [PMID 32296183]; KRT40 (IntAct/BioGRID) [PMID 32296183]; KRTAP1-1 (IntAct/BioGRID) [PMID 32296183]; KRTAP12-3 (IntAct/BioGRID) [PMID 32296183]; KRTAP3-1 (IntAct/BioGRID) [PMID 32296183]; KRTAP6-3 (BioGRID) [PMID 32296183]; KRTAP8-1 (IntAct/BioGRID) [PMID 32296183].
AGXT interacts with KRTAP9-2 (IntAct/BioGRID) [PMID 32296183]; LPXN (IntAct/BioGRID) [PMID 32296183]; MDFI (IntAct/BioGRID) [PMID 32296183]; MORN5 (IntAct/BioGRID) [PMID 32296183]; NBPF19 (BioGRID) [PMID 32296183]; NOTCH2NLA (BioGRID) [PMID 32296183]; NOTCH2NLC (IntAct) [PMID 32296183]; OIP5 (IntAct/BioGRID) [PMID 32296183]; PCBP3 (BioGRID) [PMID 33961781]; PEX5 (IntAct/DIP/BioGRID/HPRD) [PMID 15911627, 20178365, 22529745]; PLA2G10 (IntAct/BioGRID) [PMID 32296183]; PLEKHG7 (IntAct/BioGRID) [PMID 32296183]; PRDM6 (IntAct/BioGRID) [PMID 32296183]; PRICKLE4 (BioGRID) [PMID 32296183]; RFX6 (IntAct/BioGRID) [PMID 32296183]; SNCAIP (IntAct/HPRD) [PMID 16169070]; SPRYD7 (IntAct/BioGRID) [PMID 32296183]; TRAPPC14 (IntAct/BioGRID) [PMID 32296183]; TTC19 (IntAct/BioGRID) [PMID 32296183]; YWHAE (BioGRID) [PMID 20462248]; ZHX1 (BIND) [PMID 15383276].